Organism: Homo sapiens
Source: miEAA, miRPathDB GO Cellular component mature

microRNAs (5):
hsa-miR-29c-3p, hsa-miR-29a-3p, hsa-miR-302b-5p, hsa-miR-302d-5p, hsa-miR-29b-3p

microRNA set: collagen type IV trimer
